# cartilage morphogenesis

Organism: Danio rerio
Source: Gene Ontology annotations
Aspect: biological process
Evidence codes: IGI genetic interaction; IMP mutant phenotype

The process in which the anatomical structures of cartilage are generated and organized.

Genes annotated directly (20):
- l1camb (L1 cell adhesion molecule, paralog b): involved in, IGI with edn1 PMID:21073867
- sox9a (SRY-box transcription factor 9a): acts upstream of or within, IMP PMID:9007254
- smc5 (structural maintenance of chromosomes 5): acts upstream of or within, IMP PMID:36627765
- cyp26b1 (cytochrome P450 family 26 subfamily B member 1): acts upstream of or within, IMP PMID:22019272; IMP PMID:9007254
- col11a1a (collagen, type XI, alpha 1a): acts upstream of or within, IMP PMID:36278545
- wnt5b (wingless-type MMTV integration site family, member 5b): acts upstream of or within, IMP PMID:26459057; IMP PMID:27908786
- tbx1 (T-box transcription factor 1): acts upstream of or within, IMP PMID:9007254
- col11a2 (collagen, type XI, alpha 2): acts upstream of or within, IMP PMID:19638309
- trrap (transformation/transcription domain-associated protein): acts upstream of or within, IMP PMID:34934055
- rap1b (RAP1B, member of RAS oncogene family): acts upstream of or within, IGI with ZFIN:ZDB-MRPHLNO-070519-1, ZFIN:ZDB-MRPHLNO-070519-2 PMID:26280580
- sec24d (SEC24 homolog D, COPII coat complex component): acts upstream of or within, IMP PMID:20442775
- alcama (activated leukocyte cell adhesion molecule a): involved in, IMP PMID:21073867
- cachd1 (cache domain containing 1): acts upstream of or within, IMP PMID:38158856
- wls (Wnt ligand secretion mediator): acts upstream of or within, IMP PMID:27908786
- elf3 (E74 like ETS transcription factor 3): acts upstream of or within, IMP PMID:36383615
- dchs2 (dachsous cadherin-related 2): acts upstream of or within, IMP PMID:25340762
- mef2ca (myocyte enhancer factor 2ca): acts upstream of or within, IMP PMID:9007254
- ltv1 (LTV1 ribosome biogenesis factor): acts upstream of or within, IMP PMID:34692673
- crispld2 (cysteine rich secretory protein LCCL domain containing 2): acts upstream of or within, IMP PMID:22887593
- plcb3 (phospholipase C, beta 3 (phosphatidylinositol-specific)): acts upstream of or within, IMP PMID:9007254

Further genes annotated to more specific terms (2):
chrna1, kmt2d

Identifier: GO:0060536
Parent terms: is a animal organ morphogenesis; is a tissue morphogenesis; part of cartilage development
Child terms with annotated genes: growth plate cartilage morphogenesis (3)
